Organism: Mus musculus
Source: Gene Ontology annotations
Aspect: biological process
Evidence codes: ISO sequence orthology

Genes annotated directly (1):
- Ppara (peroxisome proliferator activated receptor alpha): acts upstream of or within, ISO

GO term: positive regulation of transformation of host cell by virus
Any process that activates or increases the frequency, rate or extent of transformation of host cell by virus.
Identifier: GO:1904189
Synonyms: positive regulation of viral transformation; positive regulation of viral transformation of host cell; up regulation of transformation of host cell by virus; up regulation of viral transformation; up regulation of viral transformation of host cell; up-regulation of transformation of host cell by virus
Parent terms: is a positive regulation of biological process; is a regulation of transformation of host cell by virus
Regulates: positively regulates symbiont-mediated transformation of host cell
